microRNA set: Mo-molybdopterin cofactor biosynthetic process (GO:0006777)
Species: Mus musculus
Database: miEAA, GO Annotations indirect mature

microRNAs (16):
- mmu-miR-1187
- mmu-miR-1938
- mmu-miR-1953
- mmu-miR-340-5p
- mmu-miR-431-5p
- mmu-miR-466a-5p
- mmu-miR-466b-5p
- mmu-miR-466c-5p
- mmu-miR-466d-5p
- mmu-miR-466e-5p
- mmu-miR-466i-5p
- mmu-miR-466k
- mmu-miR-466l-5p
- mmu-miR-466o-5p
- mmu-miR-466p-5p
- mmu-miR-669e-5p
